Disease: Pick's disease
Species: Homo sapiens
Database: Rat Genome Database disease ontology annotations
Description: A frontotemporal dementia that is characterized by a spectrum of neuropsychiatric symptoms ranging from those that affect the patient's personality to those that cause a decline in cognitive function.
Identifier: DOID:11870
Synonyms: circumscribed lobar atrophy of the brain; circumscribed lobar brain atrophy; dementia in Pick's disease; dementia with lobar atrophy and neuronal cytoplasmic inclusions; Lobar Atrophy (Brain); Lobar Atrophy Of Brain
Parent terms: is a frontotemporal dementia
Evidence codes: EXP inferred from experiment; IAGP association of genotype and phenotype; IDA direct assay; IEP expression pattern

Genes annotated directly (10):
- CREB1 (cAMP responsive element binding protein 1): IEP PMID:16496165; IEP PMID:17548164
- FOS (Fos proto-oncogene, AP-1 transcription factor subunit): IEP PMID:17548164
- HNMT (histamine N-methyltransferase): IEP PMID:11880199
- PSEN1 (presenilin 1): EXP from CTD PMID:15122701; IAGP from OMIM; IAGP from ClinVar PMID:10441572; 15 more
- ATF2 (activating transcription factor 2): IEP PMID:16496165
- SNCB (synuclein beta): IEP PMID:12410393
- MAP2K6 (mitogen-activated protein kinase kinase 6): IDA PMID:12392790
- TARDBP (TAR DNA binding protein): IEP PMID:18091558
- SNCA (synuclein alpha): IEP PMID:12410393
- MAPT (microtubule associated protein tau): EXP from CTD PMID:10604746; IAGP from ClinVar PMID:10514099; IAGP from ClinVar PMID:10604746; 1 more | susceptibility, IAGP from OMIM
